microRNA set: GO0050702 interleukin 1 beta secretion
Species: Homo sapiens
Database: miEAA, miRWalk GO mature

microRNAs (9):
- hsa-miR-33a-5p
- hsa-miR-26b-5p
- hsa-miR-335-5p
- hsa-miR-27a-3p
- hsa-miR-1-3p
- hsa-miR-758-3p
- hsa-miR-33b-5p
- hsa-miR-26a-5p
- hsa-miR-19a-3p
